Organism: Homo sapiens
Source: Probes & Drugs

Targets (4):
- CDK2 (cyclin dependent kinase 2): biochemical pActivity 5.52
- CCNA2 (cyclin A2): biochemical pActivity 5.52
- FLT3 (fms related receptor tyrosine kinase 3): biochemical pActivity 6.42
- CCNA1 (cyclin A1): biochemical pActivity 5.52

Compound: PD243545
